Relations of Homo sapiens SYT2 in MSigDB transcription factor motif sets, through Pathway Commons

SYT2 has its expression controlled by ATF4; BACH1; BACH2; JUN; MAFG; MYOD1; NFE2; NFE2L1; NFE2L2; TCF3; TEAD1; ZEB1.